Organism: Homo sapiens
Source: Harmonizome dataset GO Cellular Component Annotations 2025
Set type: cellular component
Association: gene-cellular component associations from curated gene annotations
Measurement: association by literature curation

Genes (228):
CCAR2, ANAPC7, KATNAL2, HDAC3, PARP4, RGS14, FBXO5, CTDP1, BIRC5, PIN4, PKHD1, PKP4, DNALI1, CCSAP, CD180, CAPN6, BOD1, SGF29, CXCR2, KIF16B, PLK1, EMD, ODAM, HEPACAM2, CCDC117,
MAPK1, KNSTRN, NUDC, PYCR3, SPICE1, ZZZ3, CDC6, CENPE, CALM3, KIF22, TTL, MMS19, CCDC66, CDC7, ARHGAP6, TRAPPC14, MAPRE1, TUBB8, HAUS3, KIF2C, SKA3, MAD1L1, TTK, TBL1X, TAF1D,
CLASP1, TPPP, UHRF1, MZT2A, TUBB3, KIF2A, CDC42, DIAPH1, KLHL22, ADRB2, AGBL5, KIF23, KATNB1, KMT5B, KIF4A, CBX3, ANKFN1, MAP9, TUBB6, TBCK, CBX1, KIF3B, IFT43, IKBKG, CALM1,
KATNAL1, ANXA11, AURKB, CSNK1D, USP44, KIFAP3, CYLD, SAC3D1, EPB41, SACK1D, EML1, RPS3, BUB1B, CDK1, TBL1XR1, KIF3A, AFG2B, JTB, EFHC1, NIN, DPYSL2, WNK1, SEPTIN12, CKAP2, DCUN1D5,
PTPN7, CDC27, SPAG5, TUBB4B, CLTC, NCOR1, WDR5, MTCL1, ATAT1, TADA2A, IFT88, NUP62, RMDN1, GPX2, TACC3, MYF6, SPESP1, TUBB8B, FAM161A, SPOUT1, CCDC57, NUSAP1, GOLGA2, CKAP2L, CDC14A,
DZIP1L, NEDD9, ZNF367, LSM14A, NUMA1, TPX2, EML4, RACGAP1, BCL2L10, CALM2, TUBB2B, DCTN1, EML2, HECW2, PHLPP2, CSPP1, SKA1, MAP4, KIF11, SHCBP1L, MAEA, MAD2L2, KATNA1, RMDN2, DNAAF5,
MBIP, MAP7D1, DR1, MAD2L1, CIAO2B, KIFC1, GMNN, HSPA2, RMDN3, PINX1, FLCN, ARL3, SLC34A1, KAT14, DLGAP5, DYNLL1, YEATS2, ANKRD53, SKA2, KIF20A, CSNK1A1, ESPL1, MAP1S, TUBG1, NUDCD2,
ALPK3, RTRAF, TPR, KAT2A, HMMR, FAM110A, TUBB, TERF1, WAPL, CDC16, EML3, AAAS, TRAT1, CDC14C, DCDC1, PRKD2, HNF4G, TFDP2, POLG2, KATNBL1, TUBB2A, NCAPG, AURKC, AFG2A, INCENP,
HASPIN, TADA3, CUL3, PRC1, SIRT2, HNRNPU, KIF2B, MZT1, ANAPC5, AURKA, CDC20, LIMK2, CHAMP1, CLTCL1, NGRN, CKAP5, CLASP2, CENPF, TMEM9, MZT2B, TUBG2, TUBGCP3, PSRC1, TUBB4A, ERCC2,
DAPK3, ECT2, KAT2B

Gene list: spindle
The array of microtubules and associated molecules that forms between opposite poles of a eukaryotic cell during mitosis or meiosis and serves to move the duplicated chromosomes apart. (Gene Ontology, GO_0005819)
Link: http://amigo.geneontology.org/amigo/term/GO:0005819
